RUSC1 (Homo sapiens): relations recorded in curated interaction databases

RUSC1 interacts with ABHD11 (IntAct/BioGRID) [PMID 32296183]; ABHD5 (IntAct/BioGRID) [PMID 32296183]; ABI2 (IntAct/BioGRID) [PMID 32296183]; ACTB (IntAct) [PMID 22404429]; ADAM10 (IntAct) [PMID 25036101]; AIRIM (IntAct/BioGRID) [PMID 32296183]; AKAP8L (IntAct/BioGRID) [PMID 32296183]; ANKS1A (BioGRID) [PMID 32296183]; APEX1 (BioGRID) [PMID 28986522]; APP (BioGRID) [PMID 21832049]; ATG9A (BioGRID) [PMID 34369648]; ATP6V0D2 (IntAct/BioGRID) [PMID 32296183]; BPIFA1 (IntAct/BioGRID) [PMID 32296183]; CCDC120 (IntAct/BioGRID) [PMID 32296183]; CCDC57 (IntAct/BioGRID) [PMID 32296183]; CCHCR1 (IntAct/BioGRID) [PMID 32296183]; CCNC (IntAct/BioGRID) [PMID 32296183]; CDKN2B (IntAct/BioGRID) [PMID 32296183]; CMTM6 (IntAct/BioGRID) [PMID 32296183]; CREM (IntAct/BioGRID) [PMID 32296183]; CRYBA2 (IntAct/BioGRID) [PMID 32296183]; CTAG1A (IntAct/BioGRID) [PMID 32296183]; CTAG1B (IntAct/BioGRID) [PMID 32296183]; CYLD (BioGRID) [PMID 31067453]; DMRT3 (IntAct/BioGRID) [PMID 32296183].
RUSC1 interacts with DOK6 (IntAct/BioGRID) [PMID 32296183]; DR1 (IntAct) [PMID 32814053]; DTX2 (IntAct/BioGRID) [PMID 32296183]; DVL2 (IntAct/BioGRID) [PMID 21516116]; EXOC8 (IntAct/BioGRID) [PMID 32296183]; EXOSC8 (IntAct/BioGRID) [PMID 32296183]; FAM83H (IntAct/BioGRID) [PMID 26496610]; FAM9B (IntAct/BioGRID) [PMID 25416956, 31515488]; FNDC3B (IntAct/BioGRID) [PMID 32296183]; GCM2 (IntAct/BioGRID) [PMID 32296183]; GTF2B (IntAct) [PMID 32814053]; GTF3C3 (IntAct) [PMID 32814053]; HMG20A (IntAct/BioGRID) [PMID 32296183]; HNRNPF (IntAct/BioGRID) [PMID 32296183]; HNRNPH2 (IntAct/BioGRID) [PMID 26496610]; IKBKG (IntAct/BioGRID) [PMID 19365808]; INSC (IntAct/BioGRID) [PMID 32296183]; KCTD9 (IntAct/BioGRID) [PMID 32296183]; KIF5B (IntAct) [PMID 22404429]; KLC1 (IntAct) [PMID 22404429]; KRTAP19-1 (IntAct/BioGRID) [PMID 32296183]; KRTAP19-5 (IntAct/BioGRID) [PMID 32296183]; KRTAP6-2 (IntAct/BioGRID) [PMID 32296183]; KRTAP8-1 (IntAct/BioGRID) [PMID 32296183]; LIMS3 (BioGRID) [PMID 32296183].
RUSC1 interacts with LIMS4 (IntAct/BioGRID) [PMID 32296183]; LMO2 (IntAct/BioGRID) [PMID 32296183]; MAGEA3 (IntAct/BioGRID) [PMID 32296183]; MAGEA6 (IntAct/BioGRID) [PMID 32296183]; MAGED1 (IntAct/BioGRID) [PMID 32296183]; MED25 (IntAct/BioGRID) [PMID 32296183]; MEIS2 (IntAct/BioGRID) [PMID 32296183]; MISP (IntAct/BioGRID) [PMID 32296183]; MOAP1 (IntAct/BioGRID) [PMID 32296183]; MORN3 (IntAct/BioGRID) [PMID 32296183]; MYOZ3 (IntAct/BioGRID) [PMID 32296183]; N4BP3 (IntAct/BioGRID) [PMID 32296183]; NICN1 (IntAct/BioGRID) [PMID 32296183]; NPTN (BioGRID) [PMID 33961781]; NTAQ1 (IntAct/BioGRID) [PMID 32296183]; NUDT22 (IntAct/BioGRID) [PMID 32296183]; OIP5 (IntAct/BioGRID) [PMID 32296183]; P4HA3 (IntAct/BioGRID) [PMID 32296183]; PFDN5 (IntAct/BioGRID) [PMID 32296183]; PIK3R3 (IntAct/BioGRID) [PMID 32296183]; PLA2G6 (IntAct/BioGRID) [PMID 32296183]; PM20D2 (IntAct/BioGRID) [PMID 32296183]; PNMA1 (IntAct/BioGRID) [PMID 25416956, 31515488, 32296183]; POLR1C (IntAct/BioGRID) [PMID 32296183]; PRDM14 (IntAct/BioGRID) [PMID 32296183].
RUSC1 interacts with PRR35 (IntAct/BioGRID) [PMID 32296183]; RBPMS (IntAct/BioGRID) [PMID 25416956, 31515488, 32296183]; SMARCB1 (IntAct/BioGRID) [PMID 32296183]; SMYD1 (IntAct/BioGRID) [PMID 32296183]; SOHLH1 (IntAct/BioGRID) [PMID 32296183]; SPAG8 (IntAct/BioGRID) [PMID 32296183]; STUB1 (IntAct/BioGRID) [PMID 25416956]; SUOX (IntAct/BioGRID) [PMID 32296183]; TBC1D25 (IntAct/BioGRID) [PMID 32296183]; TCHP (IntAct/BioGRID) [PMID 32296183]; TEKT4 (IntAct/BioGRID) [PMID 32296183]; TENT5B (IntAct/BioGRID) [PMID 32296183]; TLE5 (IntAct/BioGRID) [PMID 32296183]; TRAF6 (IntAct/BioGRID) [PMID 19365808]; TRAPPC6A (IntAct/BioGRID) [PMID 32296183]; TRIM55 (IntAct/BioGRID) [PMID 31391242]; TRIM63 (IntAct/BioGRID) [PMID 31391242]; TRIM73 (BioGRID) [PMID 32296183]; TRIM74 (IntAct) [PMID 32296183]; TSSK3 (IntAct/BioGRID) [PMID 32296183]; TTC19 (IntAct/BioGRID) [PMID 32296183]; TTC7B (IntAct/BioGRID) [PMID 32296183]; UBE2S (IntAct/BioGRID) [PMID 26496610]; UFSP1 (IntAct/BioGRID) [PMID 32296183]; VGLL3 (IntAct/BioGRID) [PMID 32296183].
RUSC1 interacts with WWOX (IntAct/BioGRID) [PMID 32296183]; WWP2 (IntAct/BioGRID) [PMID 25416956]; ZIC1 (IntAct/BioGRID) [PMID 32296183]; ZMYND12 (IntAct/BioGRID) [PMID 32296183]; ZNF34 (BioGRID) [PMID 32296183]; ZNF620 (IntAct/BioGRID) [PMID 32296183]; ZNF765 (IntAct/BioGRID) [PMID 32296183]; ZNF77 (IntAct/BioGRID) [PMID 32296183].